# Sialuria

Organism: Homo sapiens
Source: Enrichr library DisGeNET
Set type: genes associated with a disease
Resource: https://www.disgenet.org

Genes (10):
- LSAMP (limbic system associated membrane protein)
- CHL1 (cell adhesion molecule L1 like)
- NCAM1 (neural cell adhesion molecule 1)
- SLC17A5 (solute carrier family 17 member 5)
- GNE (glucosamine (UDP-N-acetyl)-2-epimerase/N-acetylmannosamine kinase)
- EPO (erythropoietin)
- LAMP3 (lysosome associated membrane protein 3)
- ATP7A (ATPase copper transporting alpha)
- MATN1 (matrilin 1)
- RENBP (renin binding protein)
